# proton-transporting two-sector ATPase complex, catalytic domain

Organism: Canis lupus familiaris
Source: Gene Ontology annotations
Aspect: cellular component
Evidence codes: IEA electronic annotation

A protein complex that forms part of a proton-transporting two-sector ATPase complex and catalyzes ATP hydrolysis or synthesis. The catalytic domain (F1, V1, or A1) comprises a hexameric catalytic core and a central stalk, and is peripherally associated with the membrane when the two-sector ATPase is assembled.

Genes annotated directly (3):
- A0A8I3NAN5: part of, IEA
- ATP6V1E1 (ATPase H+ transporting V1 subunit E1): part of, IEA
- ATP6V1E2 (ATPase H+ transporting V1 subunit E2): part of, IEA

Further genes annotated to more specific terms (12):
ATP6V1C1 ATP6V1C2 ATP6V1G2 ATP6V1A ATP6V1B2 ATP6V1G3 ATP6V1F A0A8I3PF02 ATP6V1G1 ATP6V1B1 ATP6V1H A0A8I3N6N7

Identifier: GO:0033178
Parent terms: is a membrane protein complex; part of proton-transporting two-sector ATPase complex
Child terms with annotated genes: proton-transporting V-type ATPase, V1 domain (15)
